Relations of Homo sapiens SNORD23 in curated interaction databases, through Pathway Commons

SNORD23 interacts with SIRT7 (BioGRID) [PMID 26867678].